Organism: Homo sapiens
Source: ChEA3, Enrichr query co-occurrence library
Content: the 300 genes that most often appear with the factor in gene lists submitted for enrichment analysis

Co-occurring genes (299):
TPTE, CSMD1, NCOA3, ZNF727, ZNF99, FGFR1, TENM2, ZNF676, CWH43, ROBO1, HCN1, RBFOX1, TRPM2, RGS18, DDOST, SGK1, GABRB3, ZNF492, CNTNAP5, CARD11, MYT1L, ZNF717, CSMD3, CBLB, PAEP,
DCAF4L2, PTP4A3, CDH19, PXDN, HYDIN, SORCS1, ZNF208, ZNF595, PCLO, ZNF92, CNTNAP2, ITM2C, LRIG1, FAT3, GRIK5, LPAR1, ADGRL3, AUTS2, KCNMB3, LHFPL3, DPP6, GALNTL6, MPP2, DLEC1, ZNF479,
COLEC11, SLC7A11, HOOK2, LUZP2, CNTNAP4, SOX11, ROBO2, CXCL8, EYS, HHAT, PMEL, CDH9, THSD7B, FOXK1, ZNF160, DEFB115, PITRM1, MIS18BP1, POTEA, CHD9, CNTN5, LRRC4C, ELAVL2, DNAH5, CACNA1A,
MYO16, ZNF608, PCDH7, SOX9, NRXN3, ZBTB20, DCC, RBM47, FMN2, LRP1B, ASNS, SGCD, MDGA2, FBXO33, FCAR, ZNF578, CHD6, MUC5B, UNC5D, NTM, AURKB, EMB, CACNA2D3, CDH18, ZNF98,
DPP10, CDH4, TSHZ2, VSIG2, KMT2C, RNF4, DGKB, ANKRD30BL, PDPK1, AJAP1, TMEM132C, ST3GAL1, EPHA3, NRXN1, FRG1BP, PXDNL, CFAP47, CTSB, PDE1C, PCDHB16, CTNND2, ALG10, OR11H12, PLXNA4, CREB5,
ATP10A, CDH13, TRIML1, OPCML, WDR72, LGALS12, ABR, OSER1, RYR2, KHSRP, MMS19, FAM153B, MME, PAPPA2, MAPRE2, SLCO4C1, SERPINB8, CNTN6, ALG10B, ARHGAP42, OR4C46, ANKRD30A, PTBP2, TNFSF15, SDK1,
TENM4, UNC13C, FAM135B, SMIM29, ROCK1, ZNF736, PTPRN2, PCDH10, TYRP1, POLR1G, NRG1, SORL1, SPIN4, PRDM1, WSB1, NRG3, PRDM9, MAMDC2, RNF213, BAGE, LPA, ZNF254, TBX3, TCERG1L, ETS1,
GNPDA1, KLHL29, NOVA1, EGFLAM, COL22A1, TLE4, TMEM132B, GOLGA6L6, MACROD2, CUX2, TPK1, MUC6, CDH8, PDE4D, TRIB1, SALL3, NCKAP5, ESRRG, PTPRT, FSTL5, ADGRL4, MTUS2, FRAS1, RHEBP1, KRABD3,
BHLHE40, FRG1, BCL11A, DOP1B, WDR74, IFT46, ZNF320, NCOR2, PRKAG2, DDR2, EYA1, CD36, OCA2, MCTP2, MKI67, LAMA2, PCDH15, SORCS3, TRIM48, PLD5, B3GALT1, CD82, CBLN4, PEG3, TENM1,
DPYSL2, SIM1, KCNMA1, ANXA1, ZNF675, INF2, PIGU, ADGRL2, TECRL, CNKSR2, TMEM132D, MKRN3, GLRX3, MYOM2, DNAH9, CYFIP2, NBAS, HS6ST3, NCAM2, DSCAM, HS3ST4, ZNF777, ACTR3BP2, LILRB1, RAPGEF1,
SULF2, BMP7, TMCO5A, KCNG1, LRRC7, RUNX1T1, EPHA7, PTPRD, NOL6, TMTC1, XYLT1, CDH11, PPP2R3A, IGF1, PRKD1, AHR, CHRM3, PFKP, FYB1, OXR1, EPHA6, LPP, CEBPD, FSHR, FEM1C,
ZNF486, NLRP8, ACSS2, PBX1, KCNK2, FMN1, PAK6, FNDC3B, CALN1, FOXP1, SLC6A2, LARGE1, DLGAP2, PSD3, POM121L12, FLRT2, SPOCK1, RUNX1, CHMP1B, ANKRD26P1, GSDMB, KIF4B, ZNF117, USH2A

Transcription factor: ZNF716 (zinc finger protein 716)
